Organism: Homo sapiens
Source: Gene Ontology annotations
Aspect: molecular function
Evidence codes: IBA biological aspect of ancestor; IDA direct assay; IEA electronic annotation; IMP mutant phenotype; NAS non-traceable author statement; TAS traceable author statement

Genes annotated directly (2):
- IFNAR1: enables, IDA (part of type I interferon-mediated signaling pathway; occurs in membrane) PMID:21854986; IMP PMID:31270247; IMP PMID:33252644; IMP PMID:35442418; 4 more
- IFNAR2: enables, IDA PMID:10556041; IDA (part of type I interferon-mediated signaling pathway; occurs in membrane) PMID:21854986; IDA PMID:7665574; IDA PMID:7759950; 3 more

Complexes and other annotated entities (16):
- Interferon beta receptor-ligand complex: enables, NAS PMID:30936491
- Interferon alpha receptor-ligand complex, IFNA16 variant: enables, NAS PMID:30936491
- Interferon epsilon receptor-ligand complex: enables, NAS PMID:30936491
- Interferon alpha receptor-ligand complex, IFNA1 variant: enables, NAS PMID:30936491
- Interferon alpha receptor-ligand complex, IFNA4 variant: enables, NAS PMID:30936491
- Interferon kappa receptor-ligand complex: enables, NAS PMID:30936491
- Interferon alpha receptor-ligand complex, IFNA5 variant: enables, NAS PMID:30936491
- Interferon alpha receptor-ligand complex, IFNA8 variant: enables, NAS PMID:30936491
- Interferon alpha receptor-ligand complex, IFNA21 variant: enables, NAS PMID:30936491
- Interferon alpha receptor-ligand complex, IFNA10 variant: enables, NAS PMID:30936491
- Interferon alpha receptor-ligand complex, IFNA7 variant: enables, NAS PMID:30936491
- Interferon alpha receptor-ligand complex, IFNA2 variant: enables, NAS PMID:30936491
- Interferon alpha receptor-ligand complex, IFNA6 variant: enables, NAS PMID:30936491
- Interferon omega receptor-ligand complex: enables, NAS PMID:30936491
- Interferon alpha receptor-ligand complex, IFNA14 variant: enables, NAS PMID:30936491
- Interferon alpha receptor-ligand complex, IFNA17 variant: enables, NAS PMID:30936491

GO term: type I interferon receptor activity
Combining with a type I interferon and transmitting the signal from one side of the membrane to the other to initiate a change in cell activity. Type I interferons include the interferon-alpha, beta, delta, epsilon, zeta, kappa, tau, and omega gene families.
Identifier: GO:0004905
Synonyms: type I IFN receptor activity
Parent terms: is a interferon receptor activity
